SPI1 (Homo sapiens): relations recorded in curated interaction databases

SPI1 interacts with ATF1 (BIND/BioGRID/HPRD) [PMID 7730336, 9478924, 15806162]; ATF2 (BIND) [PMID 15546613]; AURKA (BioGRID) [PMID 32989298]; BCL3 (BIND) [PMID 15829968]; BCL6 (BioGRID) [PMID 19564417]; CEBPA (BioGRID/HPRD) [PMID 12091339, 16983342]; CEBPB (BioGRID/HPRD) [PMID 7594592]; CEBPD (DIP/HPRD) [PMID 7594592]; CEBPE (BIND/HPRD) [PMID 12202480]; CHUK (BIND) [PMID 15494311, 15808510]; CREB1 (BIND) [PMID 15806162]; CREBBP (BIND/HPRD) [PMID 10050886, 15808510]; CREM (BioGRID/HPRD) [PMID 7730336]; CSNK2A1 (BioGRID) [PMID 8632909]; CTNNB1 (BIND) [PMID 15592430, 15829968]; DCPS (BioGRID) [PMID 29478914]; DNMT3A (BioGRID/HPRD) [PMID 16331260]; DNMT3B (BioGRID/HPRD) [PMID 16331260]; E2F1 (BIND) [PMID 11799067, 15574337]; E2F2 (BIND) [PMID 15574337]; E2F3 (BIND) [PMID 15574337]; E2F4 (BIND) [PMID 11799067, 15525513, 15782160]; ELK1 (BIND) [PMID 15806162]; EP300 (BIND) [PMID 15494311]; ERBB2 (BIND) [PMID 15380516].
SPI1 interacts with ERCC3 (BIND) [PMID 15893730]; ERG (HPRD) [PMID 9681824]; ESR1 (BIND) [PMID 15808510]; ESX1 (BIND) [PMID 15897875]; ETS1 (BioGRID) [PMID 9681824]; ETS2 (BioGRID) [PMID 9681824]; ETV1 (BioGRID) [PMID 9681824]; FBXW7 (BioGRID) [PMID 33188146]; FOS (BioGRID) [PMID 9681824]; FOXC1 (BioGRID) [PMID 34551306]; FUS (BioGRID/HPRD) [PMID 9478924]; GATA1 (BIND/BioGRID/HPRD) [PMID 10364157, 12202480]; GATA2 (IntAct/DIP/BioGRID/HPRD) [PMID 10364157, 10411939, 18250304]; GATA3 (BioGRID) [PMID 10364157]; GFI1 (IntAct/BioGRID) [PMID 17197705]; GSK3B (BioGRID) [PMID 33188146]; GTF2B (BIND) [PMID 15897875]; H3-4 (BIND) [PMID 15494311]; HDAC1 (BioGRID/HPRD) [PMID 11593411, 14647463, 16331260]; HDAC3 (BIND/BioGRID) [PMID 15494311, 15829968, 17621263]; HOXA10 (IntAct/BioGRID/HPRD) [PMID 18692240]; IFI35 (BIND) [PMID 15380516]; IKBKB (BIND) [PMID 15494311]; IL12B (IntAct) [PMID 33179750]; IL33 (IntAct) [PMID 33179750].
SPI1 interacts with IRF1 (BioGRID) [PMID 9593745, 11483597]; IRF2 (BioGRID) [PMID 17200120]; IRF4 (BioGRID/HPRD) [PMID 10022840, 12372320]; IRF8 (BioGRID/HPRD) [PMID 9593745, 10734131, 11483597, 17200120]; JUN (BIND/BioGRID/HPRD) [PMID 9681824, 12091339, 15546613, 15806162]; KAT5 (BIND) [PMID 15829968]; KAT6A (HPRD) [PMID 16702405]; KLF2 (BIND) [PMID 15735666]; KLF4 (IntAct) [PMID 17762869]; LTB (IntAct) [PMID 33179750]; MAP3K1 (BIND) [PMID 15829968]; MAPK8 (BioGRID) [PMID 8632909]; MBD1 (BIND) [PMID 14633992]; MBD2 (BIND) [PMID 14633992]; MBD3 (BIND) [PMID 14633992]; MECP2 (BIND/BioGRID/HPRD) [PMID 14633992, 14647463, 16331260]; MED1 (BIND) [PMID 15989967]; MITF (BioGRID/HPRD) [PMID 9918847]; MYC (BIND) [PMID 15856024]; MYCN (BIND) [PMID 15660126]; NCOA3 (BIND) [PMID 15808510]; NCOR1 (BIND) [PMID 15829968]; NCOR2 (BIND) [PMID 15494311]; NFATC1 (HPRD) [PMID 15304486]; NFKB1 (BIND/HPRD) [PMID 9094628, 15494311, 15829968].
SPI1 interacts with NFYA (BioGRID) [PMID 9668064]; NONO (BioGRID/HPRD) [PMID 8626664]; NPM1 (BioGRID) [PMID 20159610]; ORC2 (BIND) [PMID 15910003]; PARP1 (IntAct) [PMID 21575865]; PIAS2 (BIND) [PMID 15580267]; PIP (HPRD) [PMID 11133986]; PML (BioGRID) [PMID 20159610]; POLR2A (BIND) [PMID 15565158, 15808510, 15829968, 15899964]; PRG2 (BIND) [PMID 12202480]; PRKDC (IntAct) [PMID 21575865]; RARA (BioGRID) [PMID 20159610]; RB1 (BIND/DIP/BioGRID/HPRD) [PMID 8434021, 15716956]; RBL2 (BIND) [PMID 15525513]; RELA (BIND) [PMID 15494311, 15652748, 15660126]; RUNX1 (BioGRID) [PMID 10207087]; RUVBL1 (BIND) [PMID 15829968]; RUVBL2 (BIND) [PMID 15829968]; SERPINB13 (BIND) [PMID 15829968]; SIN3A (BioGRID/HPRD) [PMID 11593411, 16331260]; SKI (BioGRID) [PMID 17621263]; SP1 (BIND) [PMID 11988536]; SPIB (BioGRID/HPRD) [PMID 10196196]; SRF (BIND) [PMID 15806162]; SSRP1 (DIP/HPRD) [PMID 7594592].
SPI1 interacts with TAB2 (BIND) [PMID 15829968]; TAF1 (BIND) [PMID 15899964, 15988478]; TBP (DIP/BioGRID/HPRD) [PMID 8434021, 11593411]; TMX1 (IntAct/BioGRID) [PMID 21988832]; UBE2D1 (BIND) [PMID 15494311]; VAV1 (BioGRID) [PMID 19747912]; XCL2 (IntAct) [PMID 33179750]; XRCC5 (BIND/IntAct) [PMID 15910003, 21575865]; XRCC6 (IntAct) [PMID 21575865]; YTHDC1 (IntAct/BioGRID) [PMID 30021884]; YWHAE (BIND) [PMID 15494311]; ZBTB17 (BIND) [PMID 15856024]; ZBTB33 (BIND) [PMID 15543138].
SPI1 is in a complex with HDAC1 (CORUM) [PMID 11593411]; SIN3A (CORUM) [PMID 11593411]; TBP (CORUM) [PMID 14647463].